Organism: Mus musculus
Source: miEAA, GO Annotations indirect mature

microRNAs (3):
mmu-miR-32-5p, mmu-miR-219a-5p, mmu-miR-144-3p

microRNA set: glycerophosphocholine cholinephosphodiesterase activity (GO:0047390)
